Organism: Homo sapiens
Source: Harmonizome dataset GO Biological Process Annotations 2023
Set type: biological process
Association: gene-biological process associations from curated gene annotations
Measurement: association by literature curation

Genes (52):
- ACTRT1 (actin related protein T1)
- MOSMO (modulator of smoothened)
- RAB34 (RAB34, member RAS oncogene family)
- GLIS2 (GLIS family zinc finger 2)
- VCP (valosin containing protein)
- RACK1 (receptor for activated C kinase 1)
- KIF7 (kinesin family member 7)
- TUBD1 (tubulin delta 1)
- DLG5 (discs large MAGUK scaffold protein 5)
- PTCH1 (patched 1)
- ULK3 (unc-51 like kinase 3)
- FBXL17 (F-box and leucine rich repeat protein 17)
- IHH (Indian hedgehog signaling molecule)
- HERC4 (HECT and RLD domain containing E3 ubiquitin protein ligase 4)
- STK36 (serine/threonine kinase 36)
- MEGF8 (multiple EGF like domains 8)
- KCTD6 (potassium channel tetramerization domain containing 6)
- FUZ (fuzzy planar cell polarity protein)
- CREBBP (CREB binding lysine acetyltransferase)
- TEDC1 (tubulin epsilon and delta complex 1)
- DHH (desert hedgehog signaling molecule)
- GLI3 (GLI family zinc finger 3)
- HHIP (hedgehog interacting protein)
- SFRP1 (secreted frizzled related protein 1)
- UCHL5 (ubiquitin C-terminal hydrolase L5)
- GAS1 (growth arrest specific 1)
- DCDC2 (doublecortin domain containing 2)
- PTCH2 (patched 2)
- EVC (EvC ciliary complex subunit 1)
- TXNDC15 (thioredoxin domain containing 15)
- PHIP (PHIP subunit of CUL4-Ring ligase complex)
- IFT122 (intraflagellar transport 122)
- GLI1 (GLI family zinc finger 1)
- MGRN1 (mahogunin ring finger 1)
- CIBAR1 (CBY1 interacting BAR domain containing 1)
- ZIC1 (Zic family zinc finger 1)
- BTRC (beta-transducin repeat containing E3 ubiquitin protein ligase)
- KCTD21 (potassium channel tetramerization domain containing 21)
- GPC3 (glypican 3)
- ARMC9 (armadillo repeat containing 9)
- OTX2 (orthodenticle homeobox 2)
- DRC4 (dynein regulatory complex subunit 4)
- INTU (inturned planar cell polarity protein)
- PDCL (phosducin like)
- FGFR2 (fibroblast growth factor receptor 2)
- IFT81 (intraflagellar transport 81)
- RORA (RAR related orphan receptor A)
- TEDC2 (tubulin epsilon and delta complex 2)
- TULP3 (TUB like protein 3)
- SHH (sonic hedgehog signaling molecule)
- TTC23 (tetratricopeptide repeat domain 23)
- SUFU (SUFU negative regulator of hedgehog signaling)

Gene list: regulation of smoothened signaling pathway
Any process that modulates the frequency, rate or extent of smoothened signaling. (Gene Ontology, GO_0008589)
Link: http://amigo.geneontology.org/amigo/term/GO_0008589
